PAX1 (paired box 1)
Homo sapiens, RegNetwork

Targets (8):
- SLC22A6 (solute carrier family 22 member 6)
- MEOX1 (mesenchyme homeobox 1)
- VHL (von Hippel-Lindau tumor suppressor)
- MMP21 (matrix metallopeptidase 21)
- PDGFRA (platelet derived growth factor receptor alpha)
- MMP23B (matrix metallopeptidase 23B)
- MEOX2 (mesenchyme homeobox 2)
- SLC22A8 (solute carrier family 22 member 8)
